Gene set: chloride transmembrane transport (GO:1902476)
Species: Drosophila melanogaster
Database: FlyEnrichr library GO Biological Process 2018
Set type: genes annotated to a Gene Ontology biological process

Genes (18):
alka, CG10413, CG12773, CG6927, ClC-a, ClC-b, ClC-c, GluClalpha, HisCl1, kcc, Ncc69, Ndae1, NKCC, ort, pHCl-1, pHCl-2, Prestin, SecCl
